Organism: Homo sapiens
Source: Harmonizome dataset HMDB Metabolites of Enzymes
Set type: metabolite
Association: protein-metabolite associations by manual literature curation
Measurement: association by literature curation

Genes (34):
- APOA1 (apolipoprotein A1)
- APOA4 (apolipoprotein A4)
- APOA5 (apolipoprotein A5)
- APOB (apolipoprotein B)
- APOC3 (apolipoprotein C3)
- APOE (apolipoprotein E)
- CD36 (CD36 molecule (CD36 blood group))
- CEL (carboxyl ester lipase)
- CES1 (carboxylesterase 1)
- CETP (cholesteryl ester transfer protein)
- CPT1A (carnitine palmitoyltransferase 1A)
- CPT1B (carnitine palmitoyltransferase 1B)
- CPT2 (carnitine palmitoyltransferase 2)
- DGAT1 (diacylglycerol O-acyltransferase 1)
- DGAT2 (diacylglycerol O-acyltransferase 2)
- LIPA (lipase A, lysosomal acid type)
- LIPC (lipase C, hepatic type)
- LIPE (lipase E, hormone sensitive type)
- LIPF (lipase F, gastric type)
- LIPG (lipase G, endothelial type)
- LPL (lipoprotein lipase)
- MGLL (monoglyceride lipase)
- MOGAT1 (monoacylglycerol O-acyltransferase 1)
- MOGAT2 (monoacylglycerol O-acyltransferase 2)
- MOGAT3 (monoacylglycerol O-acyltransferase 3)
- MTTP (microsomal triglyceride transfer protein)
- P4HB (prolyl 4-hydroxylase subunit beta)
- PLB1 (phospholipase B1)
- PNLIP (pancreatic lipase)
- PNLIPRP1 (pancreatic lipase related protein 1)
- PNLIPRP2 (pancreatic lipase related protein 2 (gene/pseudogene))
- PNPLA3 (patatin like domain 3, 1-acylglycerol-3-phosphate O-acyltransferase)
- PNPLA4 (patatin like domain 4, phospholipase and triacylglycerol lipase)
- SLC27A1 (solute carrier family 27 member 1)

Set: TG(18:3(6Z,9Z,12Z)/22:5(7Z,10Z,13Z,16Z,19Z)/20:3n6)
Link: http://www.hmdb.ca/metabolites/HMDB53225
